Organism: Homo sapiens
Source: Alliance of Genome Resources disease annotations
Evidence codes: IAGP association of genotype and phenotype

Associated genes (1):
- SPOUT1 (SPOUT domain containing methyltransferase 1): implicated, IAGP

Disease: neurodevelopmental disorder with poor growth, seizures, and brain abnormalities
An autosomal recessive intellectual developmental disorder characterized by poor overall growth with short stature and microcephaly, motor and speech delay, and mild-to-severely impaired intellectual development that has material basis in homozygous or compound heterozygous mutation in the SPOUT1 gene on chromosome 9q34.
Identifier: DOID:0070814
Synonyms: NEDGSB; SPOUT1-related disorder
Parent terms: is a autosomal recessive intellectual developmental disorder
